# Pigmentary Retinopathy

Organism: Homo sapiens
Source: Harmonizome dataset DisGeNET Gene-Disease Associations
Set type: disease
Association: gene-disease associations curated from genetic association studies
Measurement: genetic association by data aggregation from genome-wide association and other genetic association studies

Genes (11):
- ATXN7 (ataxin 7)
- CACNA1A (calcium voltage-gated channel subunit alpha1 A)
- CLRN1 (clarin 1)
- ERG (ETS transcription factor ERG)
- MSTO1 (misato mitochondrial distribution and morphology regulator 1)
- OTX2 (orthodenticle homeobox 2)
- PANK2 (pantothenate kinase 2)
- PMM2 (phosphomannomutase 2)
- POLG (DNA polymerase gamma, catalytic subunit)
- SGSH (N-sulfoglucosamine sulfohydrolase)
- TWNK (twinkle mtDNA helicase)

Link: https://www.disgenet.org/browser/0/1/0/C4016611
